Organism: Homo sapiens
Source: MSigDB 2026.2.Hs, Human Phenotype Ontology

Members (9):
- AASS (aminoadipate-semialdehyde synthase)
- ALDH1A2 (aldehyde dehydrogenase 1 family member A2)
- CCDC22 (CCC complex scaffolding subunit CCDC22)
- MED16 (mediator complex subunit 16)
- MGP (matrix Gla protein)
- MMP21 (matrix metallopeptidase 21)
- MYH7 (myosin heavy chain 7)
- PLXND1 (plexin D1)
- TRAIP (TRAF interacting protein)

Set: HP_PULMONARY_ARTERY_HYPOPLASIA
Pulmonary artery hypoplasia. Underdevelopment of the pulmonary artery. [https://orcid.org/0000-0002-0736-9199]
Exact source: HP:0004971
